# proximal symphalangism 1

Organism: Homo sapiens
Source: Rat Genome Database disease ontology annotations
Evidence codes: IAGP association of genotype and phenotype

A proximal symphalangism that is characterized by ankylosis of the proximal interphalangeal joints, carpal and tarsal bone fusion, and, in some cases, conductive deafness and that has material basis in heterozygous mutation in the NOG gene on chromosome 17q22.

Genes annotated directly (1):
- NOG (noggin): IAGP from ClinVar; IAGP from OMIM; IAGP from ClinVar PMID:10080184; 1 more

Identifier: DOID:0080787
Synonyms: proximal symphalangism, 1A; SYM1; SYM1A
Parent terms: is a proximal symphalangism
